# Unclassified rab guanine nucleotide exchange factors (RABGEF-U)

Organism: Drosophila melanogaster
Source: FlyBase gene groups

Members (4):
- ca (claret)
- HERC2 (HECT and RLD domain containing protein 2)
- Rich (RIC1 homolog)
- strat (stratum)

Identifier: FBgg0000339
Parent terms: subgroup of Rab guanine nucleotide exchange factors (RABGEF)
